GO term: alpha-1,3-galactosyltransferase activity
Species: Mus musculus
Database: Gene Ontology annotations
Description: Catalysis of the transfer of a galactose residue from a donor molecule, such as GDP-galactose or UDP-galactose, to an oligosaccharide, forming an alpha-(1->3) linkage.
Identifier: GO:0001962
Parent terms: is a galactosyltransferase activity
Aspect: molecular function
Evidence codes: IGI genetic interaction; ISO sequence orthology

Genes annotated directly (2):
- A3galt2 (alpha 1,3-galactosyltransferase 2): enables, IGI with Gla (occurs in thymus) PMID:22875802; IGI with A4galt (occurs in thymus) PMID:22875802; ISO
- Abo (ABO, alpha 1-3-N-acetylgalactosaminyltransferase and alpha 1-3-galactosyltransferase): enables, ISO
